Curated Gene Ontology annotations of one organism (part 2 of 3)
Evidence codes: IC inferred by curator; IDA direct assay; IEP expression pattern; IGI genetic interaction; IMP mutant phenotype; IPI physical interaction; ISA sequence alignment; ISM sequence model; ISO sequence orthology; ISS sequence or structural similarity; NAS non-traceable author statement; ND no data; RCA reviewed computational analysis; TAS traceable author statement

defense response to fungus (biological process, GO:0050832)
- MAPK: involved in, IEP PMID:17562283
- Q4VIX3: involved in, IEP PMID:16084605
- BCP5: involved in, ISO PMID:21029107

defense response to nematode (biological process, GO:0002215)
- MIC-3 (Meloidogyne-induced protein MIC-3): involved in, IEP PMID:12031505; involved in, IEP PMID:19578854
- MIC-15 (Meloidogyne-induced cotton 15): involved in, IEP PMID:18357465
- MIC-13 (Meloidogyne-induced cotton 13): involved in, IEP PMID:18357465

defense response to other organism (biological process, GO:0098542)
- CBP60B (Calmodulin-binding protein 60 B): involved in, IMP PMID:29757140

endosperm development (biological process, GO:0009960)
- LOC107936425: involved in, RCA PMID:19288220
- Q9XGB7: involved in, IMP PMID:12671090

exocytosis (biological process, GO:0006887)
- ax (Annexin): involved in, TAS PMID:11826980

fatty acid biosynthetic process (biological process, GO:0006633)
- Q2QCW7: involved in, IDA PMID:17122407

flavonoid biosynthetic process (biological process, GO:0009813)
- CHI: involved in, RCA PMID:17482578; involved in, ISA PMID:17482578

flower development (biological process, GO:0009908)
- UBC2: involved in, IEP PMID:12591614
- UBC1: involved in, IEP PMID:12591614

fruit ripening (biological process, GO:0009835)
- AnnGh1: involved in, TAS PMID:9230934
- AnnGh2: involved in, TAS PMID:9230934

gibberellic acid mediated signaling pathway (biological process, GO:0009740)
- A5Z1M8: involved in, IDA PMID:18506581
- GAI (DELLA protein GAI): involved in, IDA PMID:18506581
- Q0PIN1: involved in, IDA PMID:18506581

glucuronoxylan biosynthetic process (biological process, GO:0010417)
- GT43A1: involved in, ISA PMID:15940874

glucuronoxylan metabolic process (biological process, GO:0010413)
- GT43A1: involved in, ISA PMID:15940874

hydrogen peroxide catabolic process (biological process, GO:0042744)
- gAPX: involved in, TAS PMID:8742335

hydrogen peroxide transmembrane transport (biological process, GO:0080170)
- B1NHU1: involved in, ISO PMID:18392624

hyperosmotic salinity response (biological process, GO:0042538)
- DREB: involved in, IEP PMID:16574068

induced systemic resistance, jasmonic acid mediated signaling pathway (biological process, GO:0009864)
- MPK6: involved in, ISA PMID:22133687

inflorescence development (biological process, GO:0010229)
- MPK6: involved in, ISA PMID:22133687
- PFN2: involved in, ISA PMID:20558432

lateral root development (biological process, GO:0048527)
- PFN2: involved in, ISA PMID:20558432

lateral root formation (biological process, GO:0010311)
- Lox1: involved in, ISO PMID:17611116

leaf development (biological process, GO:0048366)
- UBC2: involved in, IEP PMID:12591614
- PEPC2: involved in, ISA PMID:19815688
- BTub1: involved in, IEP PMID:18596112
- B1PBW2: involved in, IEP PMID:18596112
- HyPRP4 (Bifunctional inhibitor/plant lipid transfer protein/seed storage helical domain-containing protein): involved in, IEP PMID:21642274
- PEPC1: involved in, ISA PMID:19815688
- VPP: involved in, ISA PMID:9536073
- PFN2: involved in, ISA PMID:20558432
- B1PBW7: involved in, IEP PMID:18596112
- UBC1: involved in, IEP PMID:12591614

leaf senescence (biological process, GO:0010150)
- MPK6: involved in, ISA PMID:22133687

lignin biosynthetic process (biological process, GO:0009809)
- CAD1: involved in, ISO PMID:19566641
- CAD6: involved in, ISO PMID:19566641

lipid oxidation (biological process, GO:0034440)
- Lox1: involved in, ISO PMID:17611116

lipid transport (biological process, GO:0006869)
- Q43129 (Non-specific lipid-transfer protein): involved in, TAS PMID:12972649

localization (biological process, GO:0051179)
- ACY: involved in, ISA PMID:19828672

meristem development (biological process, GO:0048507)
- LOC107936425: involved in, RCA PMID:19288220

methylammonium transmembrane transport (biological process, GO:0072489)
- MIP: involved in, ISA PMID:9536073

microsporogenesis (biological process, GO:0009556)
- ACS1: involved in, IMP PMID:18826432

microtubule bundle formation (biological process, GO:0001578)
- kch2: involved in, IDA PMID:19416090

microtubule cytoskeleton organization (biological process, GO:0000226)
- TUBA: involved in, ISA PMID:9536073
- kch2: involved in, IDA PMID:19416090

microtubule-based movement (biological process, GO:0007018)
- Q7Y1U0: involved in, RCA PMID:12746521

monoatomic cation transport (biological process, GO:0006812)
- Q8VWZ6 (3'(2'),5'-bisphosphate nucleotidase): involved in, TAS PMID:11826980

multidimensional cell growth (biological process, GO:0009825)
- CTL1: involved in, ISA PMID:15284492
- LOC107896614: involved in, ISA PMID:15284492

negative regulation of DNA-templated transcription (biological process, GO:0045892)
- A4GVG5 (Cotton fiber protein): involved in, TAS

pectin catabolic process (biological process, GO:0045490)
- Q4JLV6: involved in, IDA PMID:20131110

petal development (biological process, GO:0048441)
- ADF1 (ADF-H domain-containing protein): involved in, IEP PMID:19861654
- ADF6 (ADF-H domain-containing protein): involved in, IEP PMID:19861654

pigmentation (biological process, GO:0043473)
- A2IBG0 (NAD-dependent epimerase/dehydratase domain-containing protein): involved in, IMP PMID:17482578
- A2IBG2 (NAD-dependent epimerase/dehydratase domain-containing protein): involved in, IMP PMID:17482578
- CHI: involved in, IMP PMID:17482578
- Q2QCX4 (Fe2OG dioxygenase domain-containing protein): involved in, IMP PMID:17482578
- A2IBF9 (Naringenin,2-oxoglutarate 3-dioxygenase): involved in, IMP PMID:17482578

plant epidermis morphogenesis (biological process, GO:0090626)
- ACY: involved in, ISA PMID:19828672

plant ovule development (biological process, GO:0048481)
- MPK6: involved in, ISA PMID:22133687
- AQP1 (Aquaporin 1): involved in, TAS PMID:18956193

plant-type cell wall assembly (biological process, GO:0071668)
- Q39789 (Proline-rich cell wall protein): involved in, TAS PMID:7610164

plant-type cell wall cellulose biosynthetic process (biological process, GO:0052324)
- Q9XGB7: involved in, TAS PMID:12228669
- O23953: involved in, TAS PMID:9150611

plant-type cell wall cellulose metabolic process (biological process, GO:0052541)
- LOC107896614: involved in, IDA PMID:15284492

plant-type cell wall loosening (biological process, GO:0009828)
- Exp1 (Expansin): involved in, NAS PMID:12242493

plant-type primary cell wall biogenesis (biological process, GO:0009833)
- B1NHU5 (FAS1 domain-containing protein): NOT involved in, TAS

plant-type secondary cell wall biogenesis (biological process, GO:0009834)
- O23953: involved in, IEP PMID:9150611
- RAC9 (Rac-like GTP-binding protein RAC9): involved in, TAS PMID:15358513
- RAC13 (Rac-like GTP-binding protein RAC13): involved in, TAS PMID:15358513
- GT43A1: involved in, ISA PMID:15940874

pollen development (biological process, GO:0009555)
- A8W7V9 (Peroxidase): involved in, IEP PMID:18157701
- MPK6: involved in, ISA PMID:22133687

pollen tube development (biological process, GO:0048868)
- Q2QCW7: involved in, ISA PMID:17122407

pollen tube guidance (biological process, GO:0010183)
- MPK6: involved in, ISA PMID:22133687

pollination (biological process, GO:0009856)
- BCP8: involved in, ISO PMID:21029107
- BCP6: involved in, ISO PMID:21029107

positive gravitropism (biological process, GO:0009958)
- Q9SWE8: involved in, ISA PMID:15358513

positive regulation of DNA-templated transcription (biological process, GO:0045893)
- MADS11: NOT involved in, IDA PMID:21733855
- HOX3 (Homeodomain protein HOX3): involved in, IMP PMID:15316114
- MYB2 (Myb-like transcription factor 2): involved in, TAS PMID:17506877
- DBP3a: involved in, IDA PMID:16935362

positive regulation of plant-type hypersensitive response (biological process, GO:0034052)
- Lox1: involved in, IDA PMID:12366796

priming of cellular response to stress (biological process, GO:0080136)
- MPK6: involved in, ISA PMID:22133687

proanthocyanidin biosynthetic process (biological process, GO:0010023)
- PMA: involved in, ISA PMID:9536073

protein metabolic process (biological process, GO:0019538)
- A6MUT2 (26S proteasome regulatory subunit RPN2 C-terminal domain-containing protein): involved in, TAS PMID:18043952
- A6MUT0 (Phosphatase PP2A regulatory subunit A/Splicing factor 3B subunit 1-like HEAT repeat domain-containing protein): involved in, TAS PMID:18043952

protein monoubiquitination (biological process, GO:0006513)
- UBC2: involved in, IGI with UniProtKB:P15731 PMID:12591614
- UBC1: involved in, IGI with UniProtKB:P15731 PMID:12591614

protein phosphorylation (biological process, GO:0006468)
- MAPK: involved in, ISA PMID:8130795

protein polyubiquitination (biological process, GO:0000209)
- UBC2: involved in, IGI with UniProtKB:P15731 PMID:12591614
- UBC1: involved in, IGI with UniProtKB:P15731 PMID:12591614

protein tetramerization (biological process, GO:0051262)
- PEPC2: involved in, ISA PMID:19815688
- PEPC1: involved in, ISA PMID:19815688

protein trimerization (biological process, GO:0070206)
- AnnGh1: involved in, IDA PMID:12787021

protein ubiquitination (biological process, GO:0016567)
- UBC2: involved in, RCA PMID:12591614
- UBC1: involved in, RCA PMID:12591614

proton transmembrane transport (biological process, GO:1902600)
- PMA: involved in, ISA PMID:9536073

regulation of DNA-templated transcription (biological process, GO:0006355)
- MYB3 (MYB-like DNA-binding domain protein): involved in, TAS PMID:10394903
- A4GXB6 (Promoter binding protein): involved in, TAS
- MYB2: involved in, TAS PMID:10394903
- MYB4 (MYB-like DNA-binding domain protein): involved in, TAS PMID:10394903
- MYB5 (MYB-like DNA-binding domain protein): involved in, TAS PMID:10394903
- GAI: involved in, IDA PMID:18506581
- MYB6 (MYB-like DNA-binding domain protein): involved in, TAS PMID:10394903
- Q43436 (MYB1): involved in, TAS PMID:10394903

regulation of RNA splicing (biological process, GO:0043484)
- MYB5: involved in, TAS PMID:10394903

regulation of anthocyanin biosynthetic process (biological process, GO:0031540)
- MYB2: involved in, TAS PMID:14580676

regulation of auxin mediated signaling pathway (biological process, GO:0010928)
- Q9SWE8: involved in, ISA PMID:15358513

regulation of cellulose biosynthetic process (biological process, GO:2001006)
- AnnGh1: involved in, TAS PMID:12787021

regulation of protein localization (biological process, GO:0032880)
- LOC107904228: involved in, ISS PMID:15821869

regulation of protein localization to cell surface (biological process, GO:2000008)
- B1NHU2 (FAS1 domain-containing protein): involved in, TAS
- B1NHU5: involved in, TAS
- B1NHU4 (FAS1 domain-containing protein): involved in, TAS

regulation of salicylic acid metabolic process (biological process, GO:0010337)
- CTL1: involved in, ISA PMID:15284492
- LOC107896614: involved in, ISA PMID:15284492

response to UV (biological process, GO:0009411)
- CHI: involved in, ISA PMID:17482578

response to UV-B (biological process, GO:0010224)
- CHI: involved in, ISA PMID:17482578
- MPK6: involved in, ISA PMID:22133687

response to abscisic acid (biological process, GO:0009737)
- Q5I3E2: involved in, IEP PMID:19033550
- FLA1 (FAS1 domain-containing protein): involved in, IEP PMID:18507812
- BCP4: NOT involved in, IEP PMID:21029107
- P09441 (Late embryogenesis abundant protein D-113): involved in, IEP PMID:16935362
- BCP2: NOT involved in, IEP PMID:21029107
- Q5YLQ7: involved in, IEP PMID:18078841
- WBC1: involved in, ISA PMID:12972649
- MPK6: involved in, IEP PMID:22133687; involved in, ISA PMID:22133687
- BCP3: NOT involved in, IEP PMID:21029107
- LOC107896815: involved in, RCA PMID:11004611
- ACCS-1: involved in, IEP PMID:17927914
- FLA4 (FAS1 domain-containing protein): involved in, IEP PMID:18507812
- DBP3a: involved in, IEP PMID:16935362
- BCP1: NOT involved in, IEP PMID:21029107
- FLA14: involved in, IEP PMID:18507812
- FLA2: NOT involved in, IEP PMID:18507812
- Lox1: involved in, ISO PMID:17611116
- LOC107907174: involved in, RCA PMID:21725637
- FLA6: NOT involved in, IEP PMID:18507812
- FLA11: involved in, IEP PMID:18507812

response to absence of light (biological process, GO:0009646)
- BCP5: involved in, ISO PMID:21029107

response to aluminum ion (biological process, GO:0010044)
- BCP4: involved in, IEP PMID:21029107; involved in, IMP PMID:21029107
- BCP2: involved in, IEP PMID:21029107
- BCP3: involved in, IEP PMID:21029107
- BCP1: involved in, IEP PMID:21029107; involved in, IMP PMID:21029107

response to auxin (biological process, GO:0009733)
- LOC107904228: involved in, ISS PMID:15821869
- FLA1: involved in, IEP PMID:18507812
- BCP4: NOT involved in, IEP PMID:21029107
- BCP2: NOT involved in, IEP PMID:21029107
- CHI: involved in, ISA PMID:17482578
- FLA15: involved in, IEP PMID:18507812
- BCP3: NOT involved in, IEP PMID:21029107
- Q8L5J3: involved in, ISS PMID:15821869
- FLA4: involved in, IEP PMID:18507812
- BCP1: NOT involved in, IEP PMID:21029107
- FLA14: involved in, IEP PMID:18507812
- FLA2: NOT involved in, IEP PMID:18507812
- LOC107907174: involved in, RCA PMID:21725637
- FLA6: NOT involved in, IEP PMID:18507812
- FLA11: involved in, IEP PMID:18507812

response to bacterium (biological process, GO:0009617)
- CDN1: involved in, IDA PMID:8728715
- Lox1: involved in, IEP PMID:12366796; involved in, IDA PMID:12366796
- cdn1-C4: involved in, IMP PMID:15849309

response to brassinosteroid (biological process, GO:0009741)
- B1PBW6: involved in, IEP PMID:18596112
- Q6VAF8: involved in, IEP PMID:18596112
- BTub1: involved in, IEP PMID:18596112
- DET3 (V-type proton ATPase subunit C): involved in, IEP PMID:18499075
- LOC107911611: involved in, IEP PMID:20711605
- XTH3 (Xyloglucan endotransglucosylase/hydrolase): involved in, IEP PMID:20711605
- Q4TZT6: involved in, IEP PMID:18596112
- XTH2 (Xyloglucan endotransglucosylase/hydrolase): involved in, IEP PMID:20711605
- Tub1: involved in, IEP PMID:18596112

response to cold (biological process, GO:0009409)
- Glp1: involved in, ISA PMID:14648117
- Q5I3E2: involved in, IEP PMID:19033550; involved in, IMP PMID:19033550
- MAPK: involved in, IEP PMID:17562283
- P09441: involved in, IEP PMID:16935362
- Q5YLQ7: involved in, IEP PMID:18078841
- HyPRP4: involved in, IEP PMID:21642274
- PIP2;2: involved in, IEP PMID:18956193
- PIP2;1: involved in, IEP PMID:18956193
- Q2QCW7: involved in, ISA PMID:17122407
- MPK6: involved in, ISA PMID:22133687
- PIP1;1: involved in, IEP PMID:18956193
- DBP3a: involved in, IEP PMID:16935362

response to copper ion (biological process, GO:0046688)
- Q5I3E2: involved in, IEP PMID:19033550
- BCP4: involved in, IEP PMID:21029107; involved in, IMP PMID:21029107
- BCP2: involved in, IEP PMID:21029107
- BCP3: involved in, IEP PMID:21029107
- ACCS-1: involved in, IEP PMID:17927914
- BCP1: involved in, IEP PMID:21029107; involved in, IMP PMID:21029107

response to cytokinin (biological process, GO:0009735)
- Glp1: involved in, ISA PMID:14648117
- ChlI: involved in, ISS PMID:18621976
- FLA1: involved in, IEP PMID:18507812
- BCP4: NOT involved in, IEP PMID:21029107
- BCP2: NOT involved in, IEP PMID:21029107
- FLA15: involved in, IEP PMID:18507812
- BCP3: NOT involved in, IEP PMID:21029107
- FLA4: involved in, IEP PMID:18507812
- CTL1: involved in, ISA PMID:15284492
- BCP1: NOT involved in, IEP PMID:21029107
- FLA14: involved in, IEP PMID:18507812
- FLA2: NOT involved in, IEP PMID:18507812
- LOC107896614: involved in, ISA PMID:15284492
- FLA6: NOT involved in, IEP PMID:18507812
- FLA11: involved in, IEP PMID:18507812
- CAD1: involved in, ISO PMID:19566641

response to ethylene (biological process, GO:0009723)
- Q6VAF8: NOT involved in, IEP PMID:18596112
- Q5I3E2: involved in, IEP PMID:19033550
- LOC107904228: involved in, ISS PMID:15821869
- Q5YLQ7: involved in, IEP PMID:18078841
- MPK6: involved in, ISA PMID:22133687
- Q8L5J3: involved in, ISS PMID:15821869
- OSMII (Osmotin-like pathognesis-related protein 5): involved in, IEP; involved in, RCA
- Q4TZT6: involved in, IEP PMID:18596112
- Q6VAF7: involved in, IEP PMID:18596112
- gAPX: involved in, IEP PMID:19704716
- APX1: involved in, IDA PMID:17635221
- LOC107947008 (Protein P21): involved in, IEP; involved in, RCA

response to fatty acid (biological process, GO:0070542)
- BTub1: involved in, IEP PMID:18596112
- Q4TZT6: involved in, IEP PMID:18596112
- Tub1: involved in, IEP PMID:18596112

response to fungus (biological process, GO:0009620)
- MPK6: involved in, ISA PMID:22133687
- cdn1-C4: involved in, IEP; involved in, IMP PMID:15849309

response to gibberellin (biological process, GO:0009739)
- FLA1: involved in, IEP PMID:18507812
- BTub1: involved in, IEP PMID:18596112
- FLA15: involved in, IEP PMID:18507812
- A5Z1M8: involved in, IDA PMID:18506581
- LOC107911611: involved in, IEP PMID:20711605
- FLA4: involved in, IEP PMID:18507812
- XTH3: involved in, IEP PMID:20711605
- FLA14: involved in, IEP PMID:18507812
- XTH2: involved in, IEP PMID:20711605
- FLA2: NOT involved in, IEP PMID:18507812
- LOC107907174: involved in, RCA PMID:21725637
- FLA6: NOT involved in, IEP PMID:18507812
- FLA11: involved in, IEP PMID:18507812
- GAI: involved in, IDA PMID:18506581
- Q0PIN1: involved in, IDA PMID:18506581
- Tub1: involved in, IEP PMID:18596112

response to heat (biological process, GO:0009408)
- LOC107936425: involved in, RCA PMID:19288220
- Glp1: involved in, IEP PMID:14648117
- Q9AXG1: involved in, IDA PMID:12624760
- Q9AXG0: involved in, IDA PMID:12624760
- CTL1: involved in, ISA PMID:15284492
- LOC107896614: involved in, ISA PMID:15284492
- LOC107907174: involved in, RCA PMID:21725637

response to herbicide (biological process, GO:0009635)
- Q5I3E2: involved in, IEP PMID:19033550

response to hydrogen peroxide (biological process, GO:0042542)
- Glp1: involved in, IEP PMID:14648117
- Q5I3E2: involved in, IEP PMID:19033550; involved in, IMP PMID:19033550
- MAPK: involved in, IEP PMID:17562283
- MPK6: involved in, ISA PMID:22133687
- OSMII: involved in, IEP
- Q4VIX3: involved in, IEP PMID:16084605
- gAPX: involved in, IEP PMID:19704716
- APX1: involved in, IDA PMID:17635221
- LOC107947008: involved in, IEP

response to hypoxia (biological process, GO:0001666)
- Q4VIX3: involved in, IEP PMID:16084605

response to jasmonic acid (biological process, GO:0009753)
- Lox1: involved in, IDA PMID:17611116; involved in, ISO PMID:17611116

response to karrikin (biological process, GO:0080167)
- CHI: involved in, ISA PMID:17482578

response to light stimulus (biological process, GO:0009416)
- LOC107936425: involved in, RCA PMID:19288220
- Q2QCW7: involved in, ISA PMID:17122407
- LOC107907174: involved in, RCA PMID:21725637
- Tub1: involved in, ISA PMID:12376634

response to mannitol (biological process, GO:0010555)
- BCP4: NOT involved in, IEP PMID:21029107
- BCP2: involved in, IEP PMID:21029107
- BCP3: involved in, IEP PMID:21029107
- BCP1: involved in, IEP PMID:21029107

response to mycotoxin (biological process, GO:0010046)
- Glp1: involved in, IEP PMID:14648117

response to nitrate (biological process, GO:0010167)
- CTL1: involved in, ISA PMID:15284492
- LOC107896614: involved in, ISA PMID:15284492

response to osmotic stress (biological process, GO:0006970)
- MPK6: involved in, ISA PMID:22133687

response to other organism (biological process, GO:0051707)
- LOC107936425: involved in, RCA PMID:19288220

response to oxidative stress (biological process, GO:0006979)
- AnnGh1: involved in, TAS PMID:12787021
- MPK6: involved in, ISA PMID:22133687

response to reactive oxygen species (biological process, GO:0000302)
- MPK6: involved in, ISA PMID:22133687

response to salicylic acid (biological process, GO:0009751)
- MAPK: involved in, IEP PMID:17562283
- Lox1: involved in, IDA PMID:17611116
- LOC107907174: involved in, RCA PMID:21725637

response to salt (biological process, GO:1902074)
- Q5YLQ7: involved in, IEP PMID:18078841
- UGT1 (UGT protein): involved in, IEP PMID:18389619
- UGT2 (UGT protein): involved in, IEP PMID:18389619

response to salt stress (biological process, GO:0009651)
- TUBA: involved in, ISA PMID:9536073
- Q5I3E2: involved in, IEP PMID:19033550; involved in, IMP PMID:19033550
- FLA1: involved in, IEP PMID:18507812
- MAPK: involved in, IEP PMID:17562283
- BCP4: NOT involved in, IEP PMID:21029107; involved in, IMP PMID:21029107
- P09441: involved in, IEP PMID:16935362
- BCP2: involved in, IEP PMID:21029107
- PIP2;2: involved in, IEP PMID:18956193
- PIP2;1: involved in, IEP PMID:18956193
- WBC1: involved in, ISA PMID:12972649
- MPK6: involved in, IEP PMID:22133687; involved in, ISA PMID:22133687
- BCP3: involved in, IEP PMID:21029107
- FLA4: involved in, IEP PMID:18507812
- CTL1: involved in, ISA PMID:15284492
- PIP1;1: involved in, IEP PMID:18956193
- OSMII: involved in, IEP
- DBP3a: involved in, IEP PMID:16935362
- VPP: involved in, ISA PMID:9536073
- BCP1: involved in, IEP PMID:21029107; involved in, IMP PMID:21029107
- FLA14: involved in, IEP PMID:18507812
- FLA2: NOT involved in, IEP PMID:18507812
- LOC107896614: involved in, ISA PMID:15284492
- FLA6: NOT involved in, IEP PMID:18507812
- LOC107947008: involved in, IEP
- FLA11: involved in, IEP PMID:18507812
- Tub1: involved in, ISA PMID:17916636

response to water deprivation (biological process, GO:0009414)
- LOC107936425: involved in, RCA PMID:19288220
- Q5I3E2: involved in, IEP PMID:19033550; involved in, IMP PMID:19033550
- P09441: involved in, IEP PMID:16935362
- Q5YLQ7: involved in, IEP PMID:18078841
- MPK6: involved in, IEP PMID:22133687
- CTL1: involved in, ISA PMID:15284492
- DBP3a: involved in, IEP PMID:16935362
- VPP: involved in, ISA PMID:9536073
- LOC107896614: involved in, ISA PMID:15284492
- A2IBU9: involved in, TAS PMID:17943315
- DREB: involved in, IEP PMID:16574068
- Q39789: involved in, TAS PMID:7610164

response to wounding (biological process, GO:0009611)
- MIC-3: NOT involved in, IEP PMID:18357465
- Glp1: involved in, IEP PMID:14648117
- MIC-15: NOT involved in, IEP PMID:18357465
- MAPK: involved in, IEP PMID:17562283
- MIC-5 (Meloidogyne-induced cotton 5): NOT involved in, IEP PMID:18357465
- WBC1: involved in, ISA PMID:12972649
- ACCS-1: involved in, IEP PMID:17927914
- MIC-10 (Meloidogyne-induced cotton 10): NOT involved in, IEP PMID:18357465
- MIC-8 (Meloidogyne-induced cotton 8): NOT involved in, IEP PMID:18357465
- MIC-1 (Meloidogyne-induced cotton 9): NOT involved in, IEP PMID:18357465
- LOC107907174: involved in, RCA PMID:21725637
- MIC-13: NOT involved in, IEP PMID:18357465
- MIC-4 (Meloidogyne-induced cotton 4): NOT involved in, IEP PMID:18357465

response to zinc ion (biological process, GO:0010043)
- Q5I3E2: involved in, IEP PMID:19033550
- BCP4: involved in, IEP PMID:21029107; involved in, IMP PMID:21029107
- BCP2: involved in, IEP PMID:21029107
- BCP3: involved in, IEP PMID:21029107
- BCP1: involved in, IEP PMID:21029107; involved in, IMP PMID:21029107

root development (biological process, GO:0048364)
- UBC2: involved in, IEP PMID:12591614
- B1PBW6: involved in, IEP PMID:18596112
- B1PBW2: involved in, IEP PMID:18596112
- PIP2;2: involved in, IEP PMID:18956193
- PIP2;1: involved in, IEP PMID:18956193
- MPK6: involved in, ISA PMID:22133687
- UGT2: involved in, IEP PMID:18389619
- PIP1;1: involved in, IEP PMID:18956193
- Lox1: involved in, ISO PMID:17611116
- B1PBW7: involved in, IEP PMID:18596112
- UBC1: involved in, IEP PMID:12591614

root epidermal cell differentiation (biological process, GO:0010053)
- CTL1: involved in, ISA PMID:15284492
- LOC107896614: involved in, ISA PMID:15284492

secondary cell wall biogenesis involved in seed trichome differentiation (biological process, GO:0090379)
- celA1: involved in, IEP PMID:8901635
- f14 (Glycosyltransferases): involved in, IEP PMID:11826980
- ATub2 (Alpha-tubulin 2): involved in, IEP PMID:20148073
- G1JRK6: involved in, IEP PMID:21757635
- CSD3: involved in, IEP PMID:18425534
- ghmyb9 (GHMYB9): involved in, IEP PMID:20148073
- MYB4: involved in, IEP PMID:10394903
- F6 (NADH dehydrogenase [ubiquinone] 1 alpha subcomplex subunit 13): involved in, IEP PMID:11826980
- RAC13: involved in, IEP PMID:15358513
- A4GVG5: involved in, TAS
- GhEX1 (Expansin): involved in, IEP PMID:20148073
- B1NHU2: NOT involved in, TAS
- LOC107896815: involved in, TAS PMID:11004611
- CTL1: involved in, IEP PMID:15284492
- A4GXC2 (Extensin-like): involved in, IEP
- Q39777 (FAS1 domain-containing protein): involved in, IEP PMID:7770543
- PFN2: involved in, IEP PMID:20558432
- A3F7Q2: involved in, IEP PMID:18534861
- B1PBV8: involved in, IEP PMID:20148073
- A4GXB8 (Uncharacterized protein): involved in, IEP
- A3F7Q3: involved in, IEP PMID:18534861
- LOC107896614: involved in, IEP PMID:15284492; involved in, IMP PMID:15284492
- ghmyb36 (Myb-related protein 123): involved in, IEP PMID:20148073
- B1NHU4: NOT involved in, TAS
- FLA6: involved in, IEP PMID:18507812
- CSD3s: involved in, IEP PMID:18425534
- CAD1: involved in, IEP PMID:19566641
- CAD6: involved in, IEP PMID:19566641
- Q39789: involved in, IEP PMID:7610164
- A4GXB7 (Sucrose transporter 1): involved in, IEP
- celA2: involved in, IEP PMID:8901635

secretion by cell (biological process, GO:0032940)
- AnnGh1: involved in, TAS PMID:9230934
- AnnGh2: involved in, TAS PMID:9230934

seed coat development (biological process, GO:0010214)
- PMA: involved in, ISA PMID:9536073

seed development (biological process, GO:0048316)
- WBC1: involved in, IMP PMID:12972649

seed germination (biological process, GO:0009845)
- CAT1: involved in, IDA PMID:12324611
- Q08671 (Peroxidase): involved in, TAS PMID:18157701
- CAT2: involved in, IDA PMID:12324611

seed trichome differentiation (biological process, GO:0090376)
- LOC107910594: involved in, IEP PMID:15821869
- Q8VWZ6: involved in, IEP PMID:11826980
- LOC107904228: involved in, IEP PMID:15821869
- FLA1: involved in, IEP PMID:18507812
- f15 (CASP-like protein): involved in, IEP PMID:11826980
- Q9XGB7: involved in, IEP PMID:12228669; involved in, IMP PMID:9765525
- A2ID27: involved in, IEP PMID:17943315
- Q8L4X6: involved in, IEP PMID:15821869
- MADS-2: involved in, IEP PMID:17943315
- FLA15: involved in, IEP PMID:18507812
- Q8L5J3: involved in, IEP PMID:15821869
- B1NHU2: involved in, IEP
- B1NHU5: involved in, IEP
- FLA14: involved in, IEP PMID:18507812
- A2IBV0: involved in, IEP PMID:17943315
- F16 (CASP-like protein F16): involved in, IEP PMID:11826980
- FLA2: NOT involved in, IEP PMID:18507812
- B1NHU4: involved in, IEP
- FLA6: NOT involved in, IEP PMID:18507812
- rgp1 (UDP-arabinopyranose mutase): involved in, IEP PMID:11826980
- FLA11: involved in, IEP PMID:18507812
- A2IBU9: involved in, IEP PMID:17943315
- F10 (Salt inducible-like protein): involved in, IEP PMID:11826980
- GT43A1: involved in, IEP PMID:15940874
- F3 (Tubulin/FtsZ 2-layer sandwich domain-containing protein): involved in, IEP PMID:11826980
- Q39789: involved in, IEP PMID:7610164
- ax: involved in, IEP PMID:11826980

Organism: Gossypium hirsutum
